Transcription factor: E2F1 (E2F transcription factor 1)
Species: Homo sapiens
Database: ChEA3 tissue library, endocrine glands
Content: genes co-expressed with the factor in samples of this tissue

Co-expressed genes (300):
HASPIN, DTL, ZNF367, ATAD2, SHOX2, CDK2, PVR, CDC25A, MCM10, MCM7, YBX1, C4orf46, YWHAG, SOCS4, NCAPG2, RBL1, ULBP3, TLCD3A, CDC6, GPR3, ZNF887P, EZH2, NUP58, HACD2, ONECUT2,
ERCC6L, TFRC, ZNF695, GNG12, CFHR3, RCOR1, MAGEA12, ALYREF, CHAF1A, FAM111B, MAGEC2, XRCC3, RBM24, DYRK3, CSAG1, TICRR, ZBTB11, ODC1, AC004980.10, NCR3LG1, HELLS, MAGEA2B, MEX3D, MAD2L2, FANCA,
BAZ1B, TOR1B, YES1, MAGEA2, GPNMB, MTPN, RAB8B, RP4-814D15.1, KIRREL1, THAP12P3, PTGER2, URB2, TAF9, NUP153, RALGAPA1P1, CH507-236L23.2, CH507-338C24.2, PNP, SET, RP11-1070B7.2, CTD-2561J22.2, ZNF35, BATF3, FANCB, IFRD1,
AMD1, CCNE2, USP1, HDGFL1, PPM1AP1, ZNF680P1, RP11-330M2.4, RAD51AP1, MAGEA3, CDCA4, ZNF473, PAICSP1, MTND4P32, PAGE2, RP11-30H9.1, TUBA1B, AC073091.2, DDX20, TUBB2A, SGPP1, PSMD8, PTGS2, HIF1A, CDKN2A, ZNF625-ZNF20,
WDR76, SLBP, TET1P1, RHOQP1, SUCLA2P2, MAGEA1, CABLES2, RP11-272L13.4, RAD18, RP11-959I15.1, ZNF787, VMA21, HES4, FERMT2, CHD1, H2AX, KPNA4, MCM2, KRT18P54, MTND5P26, PLK4, KIF24, ZNF878, TMEM201, LAMP2,
PCNA, VCX3A, RHEB, TRMT61A, TAF5, PAGE5, HMGB1P14, CD70, GAS2L3, LRRC66, LIN54, SLC25A1P5, E2F3, DNA2, NEU1, SLC16A1, ZNF844, WNT16, OR2L1P, DOHH, WDR49, CAVIN1, ARL5B, ZNF433, ETF1,
SPAG5, DNMT1, COX6A1P2, SAR1A, DONSON, RRN3, MASTL, C9orf153, RPL21P121, EIF5A2, LRRC59, MYH13, NOC2L, RP11-753G20.2, TMPOP2, NEMP1, RFLNB, ELL, RP3-406C18.2, RRAGD, CEND1, STRIP2, C2orf66, VCX3B, POLR3D,
CYCS, CLCF1, CDC42, VGF, EXOSC10, BAZ1A, KLHL15, SENP1, HAUS2, CDH24, DUTP2, AC002075.3, B3GNT5, CENPM, RAD54L, TRPC4, ZNF441, CTBP2P8, NUFIP2, HEPACAM2, ORC1, PLEKHF2, PI4K2A, CSAG4, HRK,
ZNF670, NCS1, RASAL2, FRAT2, SLC19A2, ZNF146, SCML1, PTBP3, RP11-680G24.4, GNL2, VDAC1P12, AK4, TMEM38B, OCLM, KHDRBS3, POLA1, PPP1R15A, SLC6A8, ADCY10, PAQR3, OR2W6P, UBE2S, USP36, RAD23B, EXO1,
NXPH2, LRP12, DIAPH3, CENPQ, LCORL, MMP16, M6PR, CTDSPL2, SLC39A14, RP3-407E4.4, CTD-2540L5.9, CDCA2, GCNT1P2, RPS2P1, CTD-2114J12.1, ZNF317, XRCC2, RP11-235P11.1, CBL, SLC3A2, ILRUN, RPRD1B, RLF, ENTPD7, ZFYVE1,
SURF4, CELF1, GPRIN1, FEN1, MEX3B, SERPINB2, SRPK2, RBM27, SLC35A2, DNTTIP2, KLHL26, KLHL25, BAG4, TOP3A, BRI3, SDCBP, ALKBH1, MCM5, CDKN2AIP, SEC61A2, NAMPTP1, FBXO33, YWHAZ, KCTD9, AC009022.1,
FOXD1, OTOGL, ZNF443, INSYN2A, ARL13B, ISL2, TWSG1, AL022344.2, TNPO2, ZSCAN22, PLAGL2, ZNF804A, ZBTB34, CERS1, PDE12, CDC25C, PVRIG2P, HIGD2B, GLA, MAGEA9B, OVOL3, RAD17P2, YTHDF2, CTD-2116N17.1, PSEN1
